ATP synthesis coupled electron transport
Candida parapsilosis CDC317, Gene Ontology annotations

The transfer of electrons through a series of electron donors and acceptors, generating energy that is ultimately used for synthesis of ATP.

Identifier: GO:0042773
Parent terms: is a respiratory electron transport chain; part of oxidative phosphorylation
Child terms with annotated genes: mitochondrial ATP synthesis coupled electron transport (10)
Aspect: biological process
Evidence codes: IEA electronic annotation

Genes annotated directly: acts upstream of or within, IEA (4):
CPAR2_200690 nad4 nad4L nad5

Further genes annotated to more specific terms (10):
cox1 COX13 cox2 cox3 CPAR2_210500 CPAR2_600310 CPAR2_600370 CPAR2_703920 CPAR2_800990 CYC1
